Organism: Rattus norvegicus
Source: Rat Genome Database disease ontology annotations
Evidence codes: ISO sequence orthology

Genes annotated directly (2):
- Galk1: ISO from OMIM; ISO from ClinVar PMID:10521295
- Nr3c1 (nuclear receptor subfamily 3, group C, member 1): ISO from ClinVar PMID:25741868

Disease: galactokinase deficiency
A galactosemia that involves an accumulation of galactose and galactitol secondary to the decreased conversion of galactose to galactose-1-phosphate by galactokinase.
Identifier: DOID:14695
Synonyms: deficiency of galactokinase; GALAC2; galactokinase deficiencies; galactokinase deficiency disease; galactokinase deficiency diseases; galactokinase deficiency with cataracts
Parent terms: is a galactosemia
